CRYGB (Homo sapiens): relations recorded in curated interaction databases

CRYGB interacts with CRYGC (IntAct/BioGRID) [PMID 26186194, 28514442, 33961781]; GEMIN8P4 (BioGRID) [PMID 33961781]; KCNK4 (BioGRID) [PMID 33961781].